# GUGGCGA

Organism: Rattus norvegicus
Source: miEAA, miRBase Seed family mature

microRNAs (1):
rno-miR-541-3p
